Organism: Homo sapiens
Source: Enrichr library Enrichr Libraries Most Popular Genes
Set type: genes that appear most often in gene set libraries or data types
Resource: http://amp.pharm.mssm.edu/Enrichr

Genes (104):
- ZFP36L1 (ZFP36 like 1 zinc finger CCCH-type)
- CLTC (clathrin heavy chain)
- CHD2 (chromodomain helicase DNA binding protein 2)
- NOCT (nocturnin)
- TRIM8 (tripartite motif containing 8)
- YWHAZ (tyrosine 3-monooxygenase/tryptophan 5-monooxygenase activation protein zeta)
- FOSL2 (FOS like 2, AP-1 transcription factor subunit)
- TLE1 (TLE family member 1, transcriptional corepressor)
- CHD9 (chromodomain helicase DNA binding protein 9)
- ENC1 (ectodermal-neural cortex 1)
- MEIS1 (Meis homeobox 1)
- SLC38A2 (solute carrier family 38 member 2)
- SPRED1 (sprouty related EVH1 domain containing 1)
- HEXIM1 (HEXIM P-TEFb complex subunit 1)
- CITED2 (Cbp/p300 interacting transactivator with ED-rich tail 2)
- GADD45A (growth arrest and DNA damage inducible alpha)
- IER5 (immediate early response 5)
- PTCH1 (patched 1)
- MCL1 (MCL1 apoptosis regulator, BCL2 family member)
- MEF2D (myocyte enhancer factor 2D)
- MYC (MYC proto-oncogene, bHLH transcription factor)
- WEE1 (WEE1 G2 checkpoint kinase)
- NR2F2 (nuclear receptor subfamily 2 group F member 2)
- SPRED2 (sprouty related EVH1 domain containing 2)
- PDE4DIP (phosphodiesterase 4D interacting protein)
- UBB (ubiquitin B)
- PLXNA2 (plexin A2)
- CALM2 (calmodulin 2)
- NRP2 (neuropilin 2)
- TBL1XR1 (TBL1X/Y related 1)
- ENO1 (enolase 1)
- PKM (pyruvate kinase M1/2)
- ST3GAL1 (ST3 beta-galactoside alpha-2,3-sialyltransferase 1)
- SLC3A2 (solute carrier family 3 member 2)
- SSBP3 (single stranded DNA binding protein 3)
- MAX (MYC associated transcriptional regulator X)
- ID1 (inhibitor of DNA binding 1)
- SLC2A1 (solute carrier family 2 member 1)
- SMARCA2 (SWI/SNF related BAF chromatin remodeling complex subunit ATPase 2)
- SULF2 (sulfatase 2)
- MNT (MAX network transcriptional repressor)
- BTG1 (BTG anti-proliferation factor 1)
- ID3 (inhibitor of DNA binding 3)
- MTSS1 (MTSS I-BAR domain containing 1)
- LMX1B (LIM homeobox transcription factor 1 beta)
- NFIB (nuclear factor I B)
- IER2 (immediate early response 2)
- SOCS3 (suppressor of cytokine signaling 3)
- HES1 (hes family bHLH transcription factor 1)
- SEMA6A (semaphorin 6A)
- DDIT4 (DNA damage inducible transcript 4)
- FZD8 (frizzled class receptor 8)
- UCK2 (uridine-cytidine kinase 2)
- BANP (BTG3 associated nuclear protein)
- PIM1 (Pim-1 proto-oncogene, serine/threonine kinase)
- EFNA5 (ephrin A5)
- ZMIZ1 (zinc finger MIZ-type containing 1)
- SPRY2 (sprouty RTK signaling antagonist 2)
- SMAD6 (SMAD family member 6)
- ARID1A (AT-rich interaction domain 1A)
- GPC6 (glypican 6)
- BRD2 (bromodomain containing 2)
- TLE3 (TLE family member 3, transcriptional corepressor)
- TNS3 (tensin 3)
- UTRN (utrophin)
- TCF7L2 (transcription factor 7 like 2)
- SERTAD2 (SERTA domain containing 2)
- JARID2 (jumonji and AT-rich interaction domain containing 2)
- JUNB (JunB proto-oncogene, AP-1 transcription factor subunit)
- NFIA (nuclear factor I A)
- ARID5B (AT-rich interaction domain 5B)
- CALM1 (calmodulin 1)
- PTMA (prothymosin alpha)
- KLF9 (KLF transcription factor 9)
- TBX3 (T-box transcription factor 3)
- PRKCE (protein kinase C epsilon)
- PPP1R15B (protein phosphatase 1 regulatory subunit 15B)
- FOS (Fos proto-oncogene, AP-1 transcription factor subunit)
- CDKN1A (cyclin dependent kinase inhibitor 1A)
- DUSP6 (dual specificity phosphatase 6)
- TRIB1 (tribbles pseudokinase 1)
- PRKAG2 (protein kinase AMP-activated non-catalytic subunit gamma 2)
- MLLT6 (MLLT6, PHD finger containing)
- AHNAK (AHNAK nucleoprotein)
- SMAD7 (SMAD family member 7)
- DHRS3 (dehydrogenase/reductase 3)
- RUNX1 (RUNX family transcription factor 1)
- UBC (ubiquitin C)
- BCL6 (BCL6 transcription repressor)
- JUN (Jun proto-oncogene, AP-1 transcription factor subunit)
- ELMO1 (engulfment and cell motility 1)
- PAX6 (paired box 6)
- ID2 (inhibitor of DNA binding 2)
- GCNT2 (glucosaminyl (N-acetyl) transferase 2 (I blood group))
- DUSP1 (dual specificity phosphatase 1)
- KLF6 (KLF transcription factor 6)
- RREB1 (ras responsive element binding protein 1)
- PHF12 (PHD finger protein 12)
- EXT1 (exostosin glycosyltransferase 1)
- GADD45G (growth arrest and DNA damage inducible gamma)
- LPP (LIM domain containing preferred translocation partner in lipoma)
- EPHA4 (EPH receptor A4)
- TLE4 (TLE family member 4, transcriptional corepressor)
- RHOF (ras homolog family member F, filopodia associated)

Gene list: ChEA 2015
